Organism: Homo sapiens
Source: ChEA3, Enrichr query co-occurrence library
Content: the 300 genes that most often appear with the factor in gene lists submitted for enrichment analysis

Co-occurring genes (299):
NCOA3, MBNL1, LCOR, JMJD1C, CHD9, ZMYM2, BRWD1, BCLAF1, EGR1, PDPK1, BHLHE40, COLEC11, ARID4B, CTDSP2, DST, DMTF1, TNPO1, SLC38A2, LUC7L3, CHD1, ZNF292, XRN1, ZNF638, POLR1G, RICTOR,
SRCAP, EPRS1, CREB1, BBX, PNISR, ZNF148, SMCHD1, RO60, FBXO11, BAZ2B, MBD1, KLHL24, TRAF3, PHIP, NUFIP2, TNRC6B, STAG2, SCAF11, OSBPL8, PRP4K, ERBIN, SMAD4, UBR5, TBL1XR1, TRIM33,
OGT, RANBP2, USP34, ATM, ARID5B, ARHGAP5, QKI, CCNT2, ATRX, DDIT4, PTEN, HNRNPU, IGF1R, NFAT5, NKTR, LRIG1, INSL6, HIF1A, TCF7L2, MYC, SRRM2, NIPBL, TXNIP, MACF1, N4BP2L2,
ANKRD12, REV3L, MYCBP2, SENP6, LPP, ZNF644, DDX3X, TBC1D15, WNK1, MED13, AFF4, TAOK1, MBNL2, GNAS, PPP1R12A, TOP2A, SMC4, NRIP1, GNPDA1, MATR3, WSB1, RB1CC1, SRSF11, MTF2, CD44,
POLR1B, AURKB, MDM2, RBM39, NR3C1, CDK6, PIK3C2A, BMPR2, AKAP9, GLS2, INSL3, ZFC3H1, NFIB, CBX5, SF3B1, ETNK1, DICER1, DDX17, RFX7, PIK3R1, JUN, TIA1, CDKN1B, PKN1, RBM25,
WASHC4, PHF3, MED13L, ARID2, FEM1C, KDM5B, KDM3A, HOOK2, CHD2, CCDC88A, XPO1, TMF1, POGZ, SPAG9, IL6ST, KMT2A, DYRK1A, PDS5A, PXDN, SQSTM1, SNX13, CFLAR, FRYL, INTS6, PDS5B,
SOX4, PTBP2, FOXP1, CLASP2, TASOR, CREBRF, PRPF40A, TSC22D3, CSNK1A1, CHD6, MGAM, HOOK3, SUZ12, ARID4A, SON, MCM2, BIRC2, ASCC3, PCMTD1, AHCTF1, HOOK1, MAT2A, ARPP19, NF1, DDR2,
ADNP, RBPJ, PKN2, CLIC4, KMT2C, OTUD4, ZNF207, MKLN1, PPP1CB, VPS13C, HMGCS1, DMXL1, SPEN, KMT2E, UBN2, RSF1, TOP2B, WAC, ZMYND8, SMAD5, SLC4A7, FNDC3A, SKIL, MCL1, CPEB4,
SREK1, FOXO3, EIF5, PTAR1, STAT1, SP3, FXR1, PRKAA1, CAMSAP2, KIF5B, CTNNB1, PAPOLA, RB1, STAT3, SFPQ, ATP2B1, PUM2, LNPEP, SMC3, ZFAND5, USP47, MIB1, PIK3CA, BPTF, UBR3,
PNN, PIGU, TPM1, SYNE2, UBXN4, ASH1L, SLC38A1, ATP11B, PTK2, THBS1, VPS13A, SPTBN1, CDKN1A, HNRNPA2B1, RORA, CAND1, HELZ, PHF20L1, DCP2, U2SURP, FGFR1, ZBTB20, SPAST, ZNF91, IQGAP1,
TCF12, USP9X, TSC22D1, CUL3, SLC25A36, OGA, RAB11FIP2, FUBP1, USP1, PRKAR1A, CELSR1, EP300, TRIP12, CPNE3, TMPO, FNIP1, RALGAPA1, ADD3, MYO6, NCKAP1, CALU, BIRC6, SMG1, RBBP6, USP15,
HBP1, PBRM1, PHC3, RSBN1, DCUN1D4, SMARCAD1, NCOR1, PPM1A, AKAP11, PDCD4, ATOSA, CREBBP, MAN1A2, GFPT1, LYST, BNIP3L, OXR1, TTC3, APC, TP53, MIS18BP1, CSDE1, KLF6, KAT6B

Transcription factor: ZNF451 (zinc finger protein 451)
